Organism: Macaca mulatta
Source: Gene Ontology annotations
Aspect: cellular component
Evidence codes: IBA biological aspect of ancestor; IEA electronic annotation; ISS sequence or structural similarity

Genes annotated directly (2):
- CGA (glycoprotein hormones, alpha polypeptide): part of, IBA; IEA; ISS
- FSHB: part of, IEA

GO term: follicle-stimulating hormone complex
A gonadotrophic glycoprotein hormone secreted, in mammals, by the anterior pituitary gland; consists of alpha and beta subunits, the latter of which confers hormonal specificity.
Identifier: GO:0016914
Synonyms: follicle stimulating hormone complex; FSH complex
Parent terms: is a pituitary gonadotropin complex
